Organism: Rattus norvegicus
Source: Alliance of Genome Resources disease annotations
Evidence codes: IEA electronic annotation

Associated genes (1):
- Tyrp1 (tyrosinase-related protein 1): implicated via orthology, IEA based on TYRP1 (Hsa)

Disease: oculocutaneous albinism type III
An oculocutaneous albinism that has material basis in an autosomal recessive mutation of the TYRP1 gene on chromosome 9p23.
Identifier: DOID:0070097
Synonyms: albinism 3; albinism III; OCA3; oculocutaneous albinism type 3; ROCA; rufous OCA
Parent terms: is a Nonsyndromic Oculocutaneous Albinism
